Organism: Schizosaccharomyces pombe
Source: PomBase single-locus phenotype annotations

Genes whose perturbation gives this phenotype (3):
- amo1 (nuclear rim protein Amo1): amo1delta (deletion, microscopy) PMID:15797925
- klp8 (kinesin-like protein Klp8): klp8+ (wild_type, Overexpression, microscopy) PMID:31276301
- tea1 (cell end marker Tea1): tea1delta (deletion, microscopy) PMID:14663827; tea1delta (deletion, microscopy) PMID:9200612

Phenotype: long interphase microtubules curved around cell end
A physical cellular phenotype observed in the vegetative growth phase of the life cycle in which cells form microtubules that are longer than normal and are curved, i.e. follow a smooth bend rather than a straight line, and extend around one or both ends of the cell, during interphase of the mitotic cell cycle.
Identifier: FYPO:0005880
Synonyms: elongated interphase microtubules curved around cell end; long cytoplasmic microtubules curved around cell end during interphase of mitotic cell cycle; long cytoplasmic microtubules curved around cell end during mitotic interphase; long interphase cytoplasmic microtubules curved around cell end; long interphase microtubules curved around cell end during vegetative growth; long interphase microtubules curved around cell tip
Parent terms: is a long curved interphase microtubules
